kisspeptin receptor binding
Mus musculus, Gene Ontology annotations

Binding to a kisspeptin receptor.

Identifier: GO:0031773
Synonyms: G-protein coupled receptor 54 binding; hOT7T175 receptor binding; hypogonadotropin-1 receptor binding; KiSS-1 receptor binding; metastin receptor binding
Parent terms: is a neuropeptide receptor binding
Aspect: molecular function
Evidence codes: IBA biological aspect of ancestor; ISO sequence orthology

Genes annotated directly (1):
- Kiss1 (KiSS-1 metastasis-suppressor): enables, IBA; ISO
